RABGGTB
Homo sapiens, miEAA, NPInter mature

microRNAs (94):
- hsa-miR-106a-3p
- hsa-miR-106b-3p
- hsa-miR-1202
- hsa-miR-1224-3p
- hsa-miR-1226-3p
- hsa-miR-1237-3p
- hsa-miR-1264
- hsa-miR-1284
- hsa-miR-1305
- hsa-miR-130a-3p
- hsa-miR-130b-3p
- hsa-miR-132-3p
- hsa-miR-1322
- hsa-miR-1323
- hsa-miR-144-3p
- hsa-miR-146a-3p
- hsa-miR-16-1-3p
- hsa-miR-181a-3p
- hsa-miR-181b-5p
- hsa-miR-181c-3p
- hsa-miR-181d-5p
- hsa-miR-1909-3p
- hsa-miR-192-3p
- hsa-miR-193b-3p
- hsa-miR-199a-5p
- hsa-miR-199b-5p
- hsa-miR-20a-3p
- hsa-miR-20b-3p
- hsa-miR-2115-3p
- hsa-miR-212-5p
- hsa-miR-215-5p
- hsa-miR-219a-5p
- hsa-miR-222-3p
- hsa-miR-23a-3p
- hsa-miR-23b-3p
- hsa-miR-23c
- hsa-miR-26b-3p
- hsa-miR-299-3p
- hsa-miR-29a-3p
- hsa-miR-29b-2-5p
- hsa-miR-30e-3p
- hsa-miR-31-3p
- hsa-miR-3129-5p
- hsa-miR-3134
- hsa-miR-3159
- hsa-miR-32-3p
- hsa-miR-323a-3p
- hsa-miR-335-3p
- hsa-miR-338-3p
- hsa-miR-340-5p
- hsa-miR-342-3p
- hsa-miR-367-3p
- hsa-miR-369-3p
- hsa-miR-371a-3p
- hsa-miR-374a-3p
- hsa-miR-374b-3p
- hsa-miR-374c-5p
- hsa-miR-377-3p
- hsa-miR-382-5p
- hsa-miR-409-5p
- hsa-miR-410-3p
- hsa-miR-4262
- hsa-miR-4269
- hsa-miR-4297
- hsa-miR-4458
- hsa-miR-4500
- hsa-miR-485-3p
- hsa-miR-488-3p
- hsa-miR-493-5p
- hsa-miR-495-3p
- hsa-miR-505-3p
- hsa-miR-515-3p
- hsa-miR-519d-3p
- hsa-miR-519e-3p
- hsa-miR-520g-3p
- hsa-miR-520h
- hsa-miR-526b-3p
- hsa-miR-543
- hsa-miR-544b
- hsa-miR-548o-3p
- hsa-miR-548p
- hsa-miR-552-3p
- hsa-miR-5688
- hsa-miR-575
- hsa-miR-629-3p
- hsa-miR-655-3p
- hsa-miR-664a-3p
- hsa-miR-668-3p
- hsa-miR-671-3p
- hsa-miR-6884-5p
- hsa-miR-711
- hsa-miR-767-3p
- hsa-miR-891b
- hsa-miR-93-3p
